Set: PMC10855445__F3
Species: Homo sapiens
Database: Harmonizome dataset PFOCR Pathway Figure Associations 2024
Description: Interaction between ALR, NLR, and cGLR (cGAS/STING signaling pathway) (Pathway Figure Optical Character Recognition, )
Study: PMC10855445
Link: https://pfocr.wikipathways.org/figures/PMC10855445__F3.html
Set type: pathway
Association: protein-pathway associations extracted from figures in published literature
Measurement: association by literature curation

Genes (7):
USP21, NLRP3, NLRC3, NLRX1, AIM2, CGAS, IRF3
